Gene set: RS5
Species: Homo sapiens
Database: Harmonizome dataset CCLE Cell Line Gene Expression Profiles
Description: cell line derived from pleura (Cancer Cell Line Encyclopedia)
Set type: cell line
Association: gene-cell line associations by differential expression of gene across cell lines
Measurement: gene expression by microarray

High expression (318):
CORIN, SMCP, FRMPD4, SEPTIN11, FBLN5, LOC100507165, QSOX1, TNS1, PPP1R14A, LCE2B, SGIP1, DDR2, GAS6, LTBP2, TPM2, SLC39A13, AVEN, SH3PXD2A, COX7A1, CALHM5, INMT, CCL11, TBX4, KCNK6, COL6A2,
GREM1, CTF1, IGFBP5, CSRP1, DORIP1, TNFSF4, ANO10, PDGFRB, RUSC2, SYNPO2, SPON2, SEMA5A, TNFRSF10D, PTGS1, OLFML1, SLC12A4, NAALADL1, KCTD10, PIP5K1C, PARVA, XYLT1, FAP, LRP1, HAS2, PDCD1LG2,
COL15A1, AZGP1P1, C1QTNF7, SCN9A, LMOD1, RGMB, CITED2, DCTN1, PELO, TMEM47, SVEP1, PEAR1, PAMR1, IGFBP4, SERINC1, WNT5A, PLPP7, DCN, TAGLN, CLIP3, PPP1R3C, SYNPO2L, B3GALT2, CTTNBP2NL, TRPC6,
THY1, SERPING1, MEGF6, NID2, PPME1, EFEMP2, TCF21, INHBA, LAMB2, MOCS1, PTGIR, LOC284023, NOX4, FMO3, SGCA, CERCAM, MAP3K7CL, SH3BP4, SULF1, DDAH1, MXRA7, SH3RF3, ATOSB, CDC42EP2, UACA,
EHD2, ADH1B, TNNT2, PINK1, CTIF, LBH, CCL7, GALNT5, CREB3, TNFRSF11B, RTL8C, HYI, ILK, SCN7A, NPR2, MIR100HG, MASP1, MAP4, CNN2, MYL9, ATP10A, CHN1, CASS4, RBMS2, ABHD4,
COL4A1, PRDX6, PCDHA6, THBS2, LMCD1, P4HA3, PODN, TP53I3, PLXDC2, CCL2, SSTR1, F10, HTR2B, MGAT1, IGIP, EPAS1, GLRX, PPP2R5B, WFDC1, GPR37, CLIC4, HTR7P1, HSPB6, IRAG1, CHRM2,
ITGA11, MYLK, POTEKP, P4HA1, TIMP1, PSG5, FGF1, MSTN, TBC1D19, FGF2, GALNT15, NAV3, SAMD4A, KCNJ9, SHC3, PLK3, GSTM5, EDNRA, TBX5, SLC4A4, FST, SLC38A7, SFRP1, ACTN1, DLC1,
ANO4, LRP10, STC2, RAI14, MMP2, PANX1, PKD2, WLS, FILIP1L, PSG4, INTU, PRELP, CNN1, PRKG1, DCUN1D3, NTF3, CD4, CD248, CHIC2, MFGE8, FHIP2A, SNHG28, PODNL1, ITIH3, FAM162B,
EVA1B, KIF1C, DNAJB4, LAMA2, LINC00312, TRIOBP, ADH5, BST1, KCNK2, ANGPTL4, RND3, KRTAP1-5, CDC42EP3, ADCY9, SOCS5, FN1, CHRDL2, LIMS2, OPTN, CCDC107, APPL2, MARCHF4, CORO1C, CDKN1A, BCAR1,
OXTR, RECK, BCL2L2, ITGA5, KCNJ6, STIMATE, ARHGAP10, CLMP, ADAMTS8, CALCOCO1, UBXN6, MMP3, ACTA2, NEXN-AS1, ANGPTL2, SAMD14, ECM1, FOXF1, SCN8A, CSDC2, SLC8A1, GRK5, ADAMTS2, DAB2, SERF2,
LOXL2, MYADM, COL5A3, C1orf198, FGF7, COL4A2, RDH8, SEC31A, TNFSF12, EPG5, TNFSF18, MAMDC2, PEAK1, YIF1B, STX12, FARP1, ATP2B4, NIPAL3, STARD13, NKAPL, ZHX3, CALD1, VASN, TPST2, MAPK3,
DMPK, COL12A1, ACTG2, KRT84, MRC2, COPZ2, CCDC81, NEXN, PALLD, KCTD20, ZFPM2, MYOCD, TMEM200A, MRGPRF, C11orf87, GABARAPL1, COL1A1, PLAC9, JCAD, DNAAF9, LRRC32, CTSK, NUAK1, WNK4, CEMIP,
RRAS, CYP2U1, C1S, C1orf54, DKK3, PDLIM7, MEDAG, TMEM127, PLEKHO2, SLC9A1, LRRN4CL, WNT2, LCE3D, SYPL2, UTS2B, CDK15, MICAL2, DTWD1

Low expression (527):
MTIF2, FOXR1, ZMYND15, SASS6, MGAT5B, TTC32, TGM7, RCE1, MYBL2, RBM38, ZC3H8, ZNF107, ZNF696, PHF5A, IMMP1L, PAXBP1, TEDC1, KCNK10, ANKRD33, LOC100506302, FGF19, KCNIP2, CCDC18, H2BC1, DNAJB8-AS1,
MS4A7, ADM5, SNORD8, SHMT1, RPS16, KIFC1, METTL21A, FNDC8, BRCA1, RBM27, XAB2, POU1F1, CLIC5, SNRPD3, CIAO2A, NT5C3A, TCERG1, OR1A2, ELOA2, L2HGDH, IGLV4-60, CHD4, TOPBP1, SLC6A2, ESPL1,
TOP1, SMTNL2, RGS9BP, MRPS18C, SLCO1A2, MYO19, KNOP1, AFG3L1P, AP5B1, RSPO4, CEMP1, TTF2, RFC5, APOC3, CCDC12, NUP160, MS4A5, MAGOHB, PSMG3, RFC4, XRCC3, NUP85, CNBD1, BUB1B, MIS18A,
MUC4, SMC3, ZAP70, IFNA1, MCM2, AKAP1, ACYP1, LY6H, NOP58, NUSAP1, DDX11, THRAP3, USP1, CDT1, KIF22, OTUD4, GTSE1, NCAPD2, TRPV3, DEPDC1B, CFAP298, OIP5, MCM8, MXD3, REXO6P,
CALML4, EP300, PPIG, CCDC59, SAPCD2, LMNB1, ESF1, E2F1, ESCO1, TFAM, MTHFD1, POLE, BLM, ANP32A, PRMT3, LOXHD1, RAD54L, RPS6KA1, CDC7, TROAP, CIDEA, ANKRD24, TNNC2, MCF2L-AS1, PRIM1,
TAF4, FAS-AS1, MAP3K19, E2F8, EPX, PAAF1, NGFR, LOC283588, OR7A10, AIFM3, MCM7, KRT222, CEP95, LINC01551, UTP18, PSMA8, DSCC1, MIX23, CDC25C, CCDC138, SPTBN2, CIITA, NEK2, DAZAP1, NUP107,
FANCD2, CENPA, ZNF92, CD5, PIK3C2G, RHPN1-AS1, MUTYH, ACTL6A, ABCC11, TOP2A, LY9, MND1, RSRC1, ESCO2, RAE1, HMGB2, HPCAL4, RCC1, WIF1, SMC1A, TRA2B, GSTCD, CNTRL, SLC25A5, CCL28,
KHDRBS1, MCM4, KRT35, ZNF267, MBTD1, ACTR5, MAK, CCNB2, ADRB1, VRK1, ASF1B, CT62, CETN1, SLX4IP, GINS1, CDK1, DLEU2, IL1RN, GINS3, WDR64, LINC00852, CCDC17, TTLL4, RBMX, FEN1,
RFWD3, THOC2, SLC6A20, SNRPF, CTCF, EHMT1, FAM170B, POLQ, FASTKD3, FANCG, MTBP, EZH2, NDC1, CCAR1, ACRBP, ERH, CYRIB, RPA3, NCAPH, HNRNPR, CEP295, CDC45, PAXIP1, TSEN54, NXT1,
ENSA, MRPL3, LYAR, FANCL, CCDC177, NUP35, FANCI, FBXO45, DEGS2, CSRP3, ASTN1, COIL, TMPO, SMC4, GGCT, KIF2C, PNPT1, CLASRP, PLK4, PSMA7, EPO, LIN9, TRMT6, TPPP2, CENPH,
GCSAML, CENPM, NIF3L1, THOC6, TARS2, LOC100289361, CDCA5, RFC3, CKAP2L, CEP152, NCAPG2, CCNF, TAF3, STIL, TACC3, RESF1, ALYREF, LRP8, PRR11, CBX3, DONSON, ANO9, DDX39A, H3C3, SPAG5,
LYSET, INCENP, MED30, CHAF1A, ASPM, SNRNP200, LSM5, NUF2, PILRB, RACGAP1, DNA2, UBE2T, HIRA, HNRNPL, TAF4B, TTK, AURKB, HMGB3P1, DBF4, HAUS8, RBBP4, KNTC1, PSMA4, NKX2-3, POLG2,
RAD51AP1, TBC1D31, CRCP, DSN1, CTCFL, NDC80, PHF14, TPRKB, CHRNA2, TMPRSS4, NSMCE4A, PIGX, CHAF1B, ZNF669, LEAP2, SLC39A8, GEMIN2, TYMSOS, RBM12B, ZWINT, AFMID, SART3, KIF14, CYP2A7, C20orf96,
DPH6, COX5A, NR2C2AP, SNHG1, MAD2L1, TAS2R5, KHDRBS2, MTFR2, HASPIN, PASK, AP3D1, TEDC2, CENPK, PTTG3P, CHTF18, ORC6, GALP, CHERP, NUP62, FZD5, BPIFC, RANBP1, ABCD4, CEP72, ITGB3BP,
AKAP4, NUP50, CHKA, LINC00330, PPAT, TOMM6, CDCA2, PRPF19, ETNPPL, MCM6, RECQL4, MRPS30, UCHL5, FAAP24, POLE2, MELK, HELLS, TGS1, H4C3, PIM3, PTGDR2, SMG1, ANKRD13B, ZGRF1, CSF3,
NCAPG, RNPS1, SRSF7, HOGA1, RCOR2, SGO2, AHSA1, ANKHD1, LMTK2, CCNB1, ABHD3, HMMR, CCDC34, BCAR4, FAAH, GMNN, KHK, WDR4, TXLNG, NUP58, KIF11, GTF3C2, CEP85, H2AZ1, MCM5,
CALHM4, MCM3, TAS2R4, ZNF124, NUDCD2, CCDC97, EOMES, BIRC5, ORC2, SFMBT1, PRRC2C, LBR, DKC1, DDX6, FLJ22184, CKS2, KIF4A, EXOSC2, DTYMK, H3C2, POLR3E, CISD1, OLA1, NKX2-1, HMGCS1,
MKI67, ZNF507, NOL11, SEMG2, LMO1, SMCR5, ZNF367, IGFLR1, DDX46, LOC100507599, NOD2, SPC25, DCAF16, RENBP, SP4, AHCY, BRME1, DUT, STRBP, CIT, CDC20, MTCP1, CHST6, CNGA4, NUP37,
MCTS1, UBN1, RPS6KA5, DCAF1, ORC1, SIGLEC7, VWA5B2, ATAD2, AGPAT5, TIPIN, ANKRD11, HOXD3, RETN, TERT, UNK, LSM6, TRAIP, FLVCR1, HJURP, FBXO5, BEGAIN, REV1, FIZ1, DDX28, DTL,
FANCA, RAD21-AS1, SPEN, CFAP65, NUP205, PTGES3, POLD1, HCFC1, EXO1, TRAF2, GPR19, HES6, DCTPP1, LOC100288637, SRSF2, TPX2, CLDN20, LOC100294362, SUV39H2, SLCO4A1, SPMIP8, BCL2L11, NELFCD, KCNB2, PRSS1,
U2AF2, RABL6, PARPBP, TP53AIP1, IMMT, LIAS, SH3GL3, RGS14, UBA2, ILF3, DNAH7, APH1A, PCLAF, TRIP13, TTLL12, ADAM11, NSUN7, RFC2, PUS7, UNG, SGO1, EWSR1, MSH2, DNMT1, RNASEH2A,
BORA, DDIAS
